Structure: ABalpappap
Species: Caenorhabditis elegans
Database: Alliance of Genome Resources curated wild-type expression
Description: embryonic cell
Identifier: WBbt:0006327
Parent terms: is a embryonic cell

Genes expressed here (2):
- egl-18 (Putative transcription factor egl-18): (Nematoda Life Stage, in situ reporter) PMID:11532911
- elt-6 (Transcription factor elt-6): (Nematoda Life Stage, in situ reporter) PMID:11532911
